Organism: Homo sapiens
Source: DisGeNET, all sources
Class: Disease or Syndrome

Score 0.1 to 0.3 (79):
TGFBI SLC4A11 COL8A2 ZEB1 CHST6 GLA KRT12 TACSTD2 UBIAD1 MBTPS2 SLC25A4 COL1A1 COL5A1 COL5A2 CRYAA CRYBA4 CRYBB1 CRYBB2 CRYGC CRYGD DNAH5 DRC4 OPN1MW GJA8 GNAQ
KRT3 KRT6A KRT6B KRT16 KRT17 MAF PLOD1 OPN1LW RPGR SPAG1 OFD1 DNAH11 CCNO PRDM5 EXOSC2 DNAAF11 DNAH1 DNAI1 STK36 NME8 ZMYND10 HYDIN DNAAF5 CCDC40 ODAD2
DNAAF2 AGK CFAP298 DNAI2 GNPTAB GRHL2 ODAD4 DNAL1 RSPH3 ZNF469 CFAP300 DRC2 RSPH1 DRC1 ODAD1 LRRC56 ODAD3 AGBL1 DNAAF1 DNAAF6 DNAAF4 RSPH9 GAS2L2 CCDC39 MCIDAS
RSPH4A DNAAF3 DNAJB13 DNAAF19

Score below 0.1, mostly text-mined (34):
TGFB1, TCF4, VSX1, OVOL2, FAS, CDB2, COL17A1, GSN, STS, COL8A1, GCDH, IL2, IL4, CXCL8, IL13, LOX, PAX6, CTSA, HTRA1, PTPRG, SELP, SELPLG, SHH, SOX2, SPARC,
TBCD, TGFB2, WNT7A, ZNF143, MATN4, POSTN, VPS35, ACD, GUCY2EP

Disease: Corneal dystrophy
UMLS: C0010036
